Organism: Rattus norvegicus
Source: Gene Ontology annotations
Aspect: molecular function
Evidence codes: IEA electronic annotation; ISO sequence orthology

Genes annotated directly (1):
- Sirt4 (sirtuin 4): enables, IEA; ISO

GO term: NAD-dependent protein lipoamidase activity
Catalysis of the reaction: (R)-N6-lipoyl-L-lysyl-[protein] + H2O + NAD+ = 2''-O-lipoyl-ADP-D-ribose + L-lysyl-[protein] + nicotinamide.
Identifier: GO:0106419
Parent terms: is a acyltransferase activity, transferring groups other than amino-acyl groups
